regulation of mitotic cell cycle phase transition
Mus musculus, miEAA, miRPathDB GO Biological process mature

microRNAs (1):
mmu-miR-3078-5p
